Organism: Homo sapiens
Source: Harmonizome dataset COSMIC Cell Line Gene Mutation Profiles
Set type: cell line
Association: gene-cell line associations by mutation of gene in cell line
Measurement: gene mutation by data aggregation

Genes (316):
HTT, MAGI3, NANOGNB, MYOM1, ZNF536, DRC2, ZFHX2, DENND5B, LIPH, GK2, NRAS, TRAF3IP3, TNP2, MCM3AP, DAGLA, ADAM22, RAF1, SBNO2, SH3YL1, TOB2, KLHL32, LPA, WDR1, OR4C46, SPATA6,
VPS41, TAS2R5, IPO4, FAM187B, DOCK1, POLE, ZNF267, TRIM51, TENM1, SIK3, MYBPC3, MROH2B, SOX13, IGSF10, MED13, ERICH6B, PILRA, FCER2, ALG12, CFDP1, REEP4, OR6C68, PRSS54, PRKAG1, APOD,
ZSCAN18, TANGO6, ABCC1, FNIP1, TCHHL1, OR8S1, KAT6A, SRGAP1, BLTP1, VWF, NCAPD2, ARHGEF7, PDE4DIP, URGCP, PEAR1, EXPH5, PTCHD3, ZBTB12, ASXL2, TRIML2, PIEZO2, ABL1, SS18, IFI44, ITGA3,
CD84, B4GALT7, XPO6, IGSF9B, SMPD3, CCNJ, SON, MTOR, SLC12A8, DAP3, HYOU1, PI16, ADAM30, ADAMTSL3, DNAI3, ANKRD20A4P, SCG2, MS4A15, ELAPOR2, RHCG, GBF1, MUC21, CRTC2, CELSR1, ANKRD54,
SLCO1B7, FGG, STAB1, CDHR4, SLITRK6, USP11, SLC7A13, COBLL1, C7, TXNRD3, TNFRSF11B, MEST, IGSF3, IKZF2, CNTNAP2, A1CF, ARHGAP33, CKAP2, RBCK1, MAP2, F8, ZFYVE9, RCOR1, DLEU7, TAFA2,
ZNF768, CA6, BAX, TRDN, TTN, C2CD3, MUC16, AARS1, SIDT2, IGSF11, OR11H6, CCP110, SMC6, PTPN1, DIS3L, LAMB4, FBXO39, ARHGAP21, OR8K3, MARK2, NRIP3, GPAT3, ZIK1, ZNF524, HIC2,
PLK3, FAM181A, CYP27B1, MRPS18A, NOL6, RANBP2, BSPRY, KRTAP5-7, PARD6B, SLC37A2, SV2A, SH3GLB2, BICRAL, MAST4, DBI, CNMD, RUNDC3B, OVCH2, FLG, CDC45, BTBD10, SMARCE1, OXGR1, DCAF10, LAT,
NF1, SCN1A, SLCO4A1, ANO8, FAN1, RAB11FIP5, PRODH2, ADGB, RABEPK, DGKH, CSMD3, ZNF780B, MLC1, CPAMD8, GYG2P1, FRMPD1, CCDC33, SIVA1, OR6N2, CDH23, CUZD1, ADGRV1, OR1E2, NCAN, SLC45A4,
RANBP9, HK1, GCN1, TWSG1, KLHDC2, ZNF556, KCNK2, ZNF682, EP300, RNF114, FMNL2, FAM149B1, TBC1D2B, FIGLA, SEC14L2, DLL1, DALRD3, OR4D9, PHKB, PTPRT, MAN2C1, CACFD1, FMO6P, CSTF1, USH1G,
AGFG2, PARVA, MAPK8IP1, PIK3C2B, ATXN7L2, FLNA, TMTC4, WNK3, APOBR, INPP4A, FAM47A, CNR1, TOX3, PLCB4, HUWE1, LAMA3, TRIM62, IQGAP3, MED1, ASPRV1, IL27RA, RNF216, LILRB4, PPP4R1L, ATP11B,
ZNF429, ADGRB1, CAPN7, CDH1, KLF6, MYPN, CLUH, TEX14, WDR77, NACA, PTPRF, RAPGEF2, KDM6B, PCDHB8, TXNDC5, SLC18A2, PKHD1, VAV3, KCNQ4, TULP4, OR2A12, SGSM1, KRTAP27-1, BCR, SNRK,
FLNC, CACNA2D3, PDXDC1, PRAMEF7, PYGO1, WFIKKN1, TNPO3, MUC4, KRTAP4-9, SURF6, APPL2, SYNDIG1L, PTPN14, ARHGAP27, MLLT1, ZKSCAN3, PPP3CC, USP19, ZSCAN9, HHLA1, MYH11, TRAF7, XIRP1, NPY5R, ZNF19,
CIITA, PCDHA11, ECT2L, METTL21A, CCDC88B, TMEM255A, TMEFF1, KRTAP16-1, NBPF14, LARP4B, TP53, SCN3A, DCHS1, SLC8A1, PTCH1, ZNF106

Gene list: HD-MY-Z
